Organism: Mus musculus
Source: Gene Ontology annotations
Aspect: biological process
Evidence codes: IEA electronic annotation; IMP mutant phenotype; ISO sequence orthology; ISS sequence or structural similarity

Genes annotated directly (2):
- Xiap (X-linked inhibitor of apoptosis): involved in, ISS; IEA
- Prkn (parkin RBR E3 ubiquitin protein ligase): involved in, IMP PMID:23453807; IEA; ISO

GO term: positive regulation of protein linear polyubiquitination
Any process that activates or increases the frequency, rate or extent of protein linear polyubiquitination.
Identifier: GO:1902530
Synonyms: up regulation of protein linear polyubiquitination; up-regulation of protein linear polyubiquitination; upregulation of protein linear polyubiquitination
Parent terms: is a regulation of protein linear polyubiquitination; is a positive regulation of protein polyubiquitination
Regulates: positively regulates protein linear polyubiquitination
